# YBX3 (Y-box binding protein 3)

Organism: Homo sapiens
Source: ChEA3 tissue library, heart
Content: genes co-expressed with the factor in samples of this tissue

Co-expressed genes (300):
ART3, MAP3K3, TRIP10, RAD23A, ACADVL, MYH14, ANXA11, MAPKAPK2, HOOK2, POU6F1, NFKBIA, ZBTB47, P2RY2, KIF1C, FXR2, GMPR, MFN2, RORC, CFAP61, TRIM63, MOB3C, OGDH, ACO2, NDRG4, SEMA3G,
APOL3, GIMAP5, PDK2, ACTN2, PPP1R12C, MINDY1, MEF2D, FHL1, A2M, DNAJA3, NFIC, MAP3K14, MAOB, ARHGEF37, CRACDL, TRDN, MAPKAPK3, IPO13, ECH1, CBX7, MAP3K6, ARRDC2, RNF115, ADGRG1, SPTBN4,
SETD3, RILPL1, ITGA7, PITPNM2, ABLIM2, PACSIN3, SLC12A7, IRX6, STARD8, HSPB8, RPL3L, CBFA2T3, ECSIT, CRYAB, STYXL2, ADSS1, SLC4A3, CCDC69, RCAN2, TRIM54, SEPTIN4, DBNDD2, SLC15A3, PRKN, GALNT18,
PPP1R3F, TACC2, SLC6A8, USHBP1, PARVB, SYTL3, SEMA6C, ARHGEF10L, IP6K3, PTPRE, DGLUCY, HSPA12B, LIMCH1, SLC25A42, ABI3, ARAF, SLC25A12, LPL, SLC26A9, COQ8A, PKIA, CALCOCO2, FGR, ANKS1A, MYPN,
MOCS1, TACO1, MYOM2, JMJD6, KALRN, NRAP, UQCRC1, ATP1A2, EEPD1, GUCD1, ASAH1, MRPS15, P2RX5, DRC4, TSPYL2, MYL2, RP11-64B16.2, PPP3CB, PNPLA7, CAMK2B, MRPS10, UBE2QL1, TBC1D8, SLC25A4, MYO1F,
RGS6, C1orf21, SIRT2, DLST, DUSP26, DUSP13B, ITPK1, SRPK3, HLA-DRB1, RAP1A, MTMR14, FBXO31, POMGNT1, TLE5, MTFR1L, CYTH1, WDR31, MAP7D1, EEF1A2, HADHB, RERE, MFSD6, ETFB, ILRUN, SERPINB1,
BABAM2, AIFM2, TMEM143, PDE4A, ADAMTSL5, TRMT2B, DNAJA4, COBL, PHF2, MAPRE2, AIFM1, INSR, MTIF3, FGD3, SRL, THRB, UBE2D4, SUPV3L1, PARVG, HADHA, PDE2A, TNS2, PDK4, SCHIP1, MAT2B,
AKAP8, MYBPC3, GATA2, ADPRH, CCDC159, PDE7A, TMEM164, ASB12, NMNAT3, USP13, ESRRA, TMEM38B, KLF15, MIR1199, SLC2A4, SLC49A3, MRPL53, PLA2G4C, DNAJA2, GAS7, NIPSNAP3B, TCAP, ARHGAP30, HEYL, SGCG,
SLC43A3, CD79B, KAT2B, CKM, DUSP3, INPP5D, CLUH, MPP1, PFKM, SLC22A5, AGFG2, ITGB4, GLUL, SH2D3C, PEBP4, ETFDH, CASKIN2, RP11-343C2.11, IL15RA, TTC38, GALNT16, GSN, SCML1, KBTBD12, IFI27,
CHRD, NOD2, KLHL34, MUL1, PLEKHA4, IFNGR1, RASGRP4, BECN1, HCN2, PCNT, ZNF76, FGD2, NUBP1, ST3GAL1, ME3, DCAF6, ASB8, BCL6, NOAZFP, DUSP22, CLTB, FCMR, ALAS1, ANKH, ENO3,
DIPK2B, MFGE8, DECR1, HPCAL1, TARS3, ADHFE1, SYN1, DENND4B, RGMA, KCNQ4, TMEM176B, TNFSF12, SPI1, CDC42EP4, SLC52A3, ACSS1, CAVIN4, KCNJ12, NRIP2, MCCC2, MLIP, GYPC, KAT5, CAST, PPP1R13L,
PKIG, SCN1B, ARHGAP27, SPG7, PITPNM1, ILKAP, FBXW4, KCNJ11, BCL7B, CYYR1, NAMPT, KLF10, CKMT2, LRRC2, ACOT9, SELP, DDX24, SYPL2, CHPT1, LYNX1, ROBO4, CES2, ENPP4, ACADS, IRF7
